Set: regulation of cation channel activity (GO:2001257)
Species: Caenorhabditis elegans
Database: WormEnrichr library GO Biological Process AutoRIF Predicted zscore
Set type: genes predicted for the term from their co-expression with genes already linked to it

Genes (200):
lgc-39, gcy-28, gpa-7, snt-4, nhr-88, ncs-2, glt-4, H11E01.3, marc-5, cest-19, unc-49, ZC581.9, tom-1, snt-1, egl-10, glb-25, pitp-1, lim-9, dyn-1, mfsd-6, ckr-2, ncx-4, glb-24, kcnl-1, clh-2,
ptl-1, H10E21.5, unc-14, jnk-1, F21D12.3, lev-10, gbb-2, xbx-5, cah-6, bug-1, T23F2.2, sol-1, slo-1, aat-5, egl-8, syd-1, frm-8, scd-2, nlp-14, C26D10.6, ubc-17, egl-19, dop-1, unc-103, lgc-56,
unc-18, arcp-1, nep-11, dmsr-8, kin-1, cha-1, avr-14, mec-1, gpa-3, unc-77, pde-6, mpz-1, sul-2, F20D6.8, mgl-3, F19C6.3, H01G02.3, egl-21, T28D6.5, F28E10.1, sipa-1, daf-5, ilcr-1, kin-2, unc-36,
exp-2, lfi-1, camt-1, gbb-1, frm-3, dop-2, lgc-50, tbc-8, hif-1, unc-104, twk-17, cab-1, twk-2, gpcp-1, mgl-2, unc-2, npr-3, acy-2, glr-5, glc-3, nlp-8, unc-13, pll-1, tyra-3, unc-1,
dgk-5, kcc-2, atln-2, mca-3, npr-28, ccb-1, gar-1, tmc-1, nssp-70, prhg-1, pdfr-1, dgk-1, ZK265.7, nrsn-1, egl-2, gnrr-4, hda-4, K05F1.6, dmsr-1, trp-2, pkc-1, slo-2, gar-2, unc-7, nhr-1,
jph-1, rskn-2, dop-5, T12A7.2, kin-29, rimb-1, seb-3, jip-1, unc-17, unc-10, cpna-5, rab-3, tax-6, nep-2, pde-1, pghm-1, T13H5.1, plc-1, klu-1, W05H12.1, unc-41, lin-14, trp-1, ace-2, tbc-16,
cca-1, nca-2, nlp-13, unc-80, nrx-1, madd-4, nep-21, lec-3, dyc-1, unc-58, aex-3, unc-9, ceh-18, cccp-1, tpa-1, dlk-1, trk-1, qui-1, kvs-3, sbt-1, rbf-1, rpy-1, pde-4, klp-4, cal-4,
dgk-3, inx-1, rgs-6, C03H5.6, nep-26, F10E7.9, F32B5.7, F54G2.1, clip-1, unc-79, aexr-3, rhgf-1, DH11.5, cdka-1, amt-3, saeg-1, ida-1, unc-64, unc-43, npr-2, abts-3, eat-4, tag-180, shl-1, olrn-1
